PMC9233693-42003 2022 3591 MOESM4 ESM.xlsx-h Hallmark down-Unnamed 1
Homo sapiens, Enrichr library Rummagene signatures

Study: PMC9233693
Set type: gene sets mined from supplementary tables of open-access papers
Resource: https://rummagene.com/

Labelled down (25):
- GPR65 (G protein-coupled receptor 65)
- H1-2 (H1.2 linker histone, cluster member)
- NGF (nerve growth factor)
- C1QB (complement C1q B chain)
- ELOVL6 (ELOVL fatty acid elongase 6)
- TXN (thioredoxin)
- MIF (macrophage migration inhibitory factor)
- MCM5 (minichromosome maintenance complex component 5)
- NOS2 (nitric oxide synthase 2)
- CD247 (CD247 molecule)
- CEBPA (CCAAT enhancer binding protein alpha)
- NR2F6 (nuclear receptor subfamily 2 group F member 6)
- LTB4R (leukotriene B4 receptor)
- EPOR (erythropoietin receptor)
- PSMB9 (proteasome 20S subunit beta 9)
- CD68 (CD68 molecule)
- NR4A2 (nuclear receptor subfamily 4 group A member 2)
- CCL22 (C-C motif chemokine ligand 22)
- TLR9 (toll like receptor 9)
- SFRP4 (secreted frizzled related protein 4)
- IL13 (interleukin 13)
- MARCKSL1 (MARCKS like 1)
- ISG15 (ISG15 ubiquitin like modifier)
- SMS (spermine synthase)
- ITGAM (integrin subunit alpha M)
